KNS-81-FD
Homo sapiens, Harmonizome dataset Sanger Dependency Map Cancer Cell Line Proteomics

Link: https://cellmodelpassports.sanger.ac.uk/passports/SIDM01210
Set type: cell line
Association: gene-cell line associations by differential expression of genes across cell lines
Measurement: protein expression by mass spectrometry

Higher abundance (100):
GLIPR2 CHD6 SERPINE1 GPX8 PHF3 ALCAM ELP3 NDUFS8 TBC1D15 NRP2 TPM1 PLSCR3 LOC100129636 TAMM41 PRMT5 LOC105373349 UQCR10 GSE1 RHOT1 NT5DC3 NDUFB3 IKBIP NSMCE1 DYNC2H1 HSCB
LMO7 NDUFA9 DPM1 GNAI3 RAB10 SMG6 YIPF5 PIPOX DLD HRAS PON2 WFS1 IFT122 NDUFB4 NDUFC2 OCIAD2 SACK1F CKAP4 SLC25A46 SEMA3C NDUFS3 NDUFB7 CRTAP PDPR CALU
COL5A1 GPC4 FSTL1 IVD LOC105373020 RASGRP2 FAR1 AP2S1 COL18A1 BAIAP2L1 COL11A1 ANTXR1 APOO CEMIP CALD1 THY1 PIEZO1 NCOR1 ABCD3 NEK5 NDUFB2 CHCHD3 LRRC7 MMP15 CXorf38
SUGP2 NDUFA13 ANKH SSBP1 SORT1 AASS RANBP6 TNFRSF10B BCKDHA PLXND1 PIN4 SLC12A9 AGK AKAP13 MTMR11 OSBPL9 FURIN OFD1 THBS1 MOXD1 HOXA10 PPOX DDX55 TTYH3 CADM1

Lower abundance (100):
- UBXN1 (UBX domain protein 1)
- RPS20 (ribosomal protein S20)
- APEX1 (apurinic/apyrimidinic endodeoxyribonuclease 1)
- EIF3G (eukaryotic translation initiation factor 3 subunit G)
- GTF3C5 (general transcription factor IIIC subunit 5)
- DNMT1 (DNA methyltransferase 1)
- EIF3E (eukaryotic translation initiation factor 3 subunit E)
- MTHFD2 (methylenetetrahydrofolate dehydrogenase (NADP+ dependent) 2, methenyltetrahydrofolate cyclohydrolase)
- RPS5 (ribosomal protein S5)
- WBP11 (WW domain binding protein 11)
- RPRD1B (regulation of nuclear pre-mRNA domain containing 1B)
- TBC1D10A (TBC1 domain family member 10A)
- DRAP1 (DR1 associated protein 1)
- C19orf53 (chromosome 19 open reading frame 53)
- ACAP2 (ArfGAP with coiled-coil, ankyrin repeat and PH domains 2)
- RPL38 (ribosomal protein L38)
- ACP1 (acid phosphatase 1)
- KCTD5 (potassium channel tetramerization domain containing 5)
- COPS5 (COP9 signalosome subunit 5)
- HMGA1 (high mobility group AT-hook 1)
- HMGB1 (high mobility group box 1)
- PFDN4 (prefoldin subunit 4)
- PARN (poly(A)-specific ribonuclease)
- RAN (RAN, member RAS oncogene family)
- SRP54 (signal recognition particle 54)
- IGSF1 (immunoglobulin superfamily member 1)
- KDM1A (lysine demethylase 1A)
- RPS21 (ribosomal protein S21)
- AGFG1 (ArfGAP with FG repeats 1)
- NSUN2 (NOP2/Sun RNA methyltransferase 2)
- EWSR1 (EWS RNA binding protein 1)
- SMNDC1 (survival motor neuron domain containing 1)
- UBAC1 (UBA domain containing 1)
- UBXN6 (UBX domain protein 6)
- RPS27 (ribosomal protein S27)
- SPAG9 (sperm associated antigen 9)
- PPP1R7 (protein phosphatase 1 regulatory subunit 7)
- PLEKHA4 (pleckstrin homology domain containing A4)
- TRIM23 (tripartite motif containing 23)
- DENR (density regulated re-initiation and release factor)
- SGTA (small glutamine rich tetratricopeptide repeat co-chaperone alpha)
- UBE2L3 (ubiquitin conjugating enzyme E2 L3)
- GABPA (GA binding protein transcription factor subunit alpha)
- CREB1 (cAMP responsive element binding protein 1)
- UBR4 (ubiquitin protein ligase E3 component n-recognin 4)
- RPA2 (replication protein A2)
- RPSA (ribosomal protein SA)
- ATXN2L (ataxin 2 like)
- KPNA7 (karyopherin subunit alpha 7)
- NMT1 (N-myristoyltransferase 1)
- MORC2 (MORC family CW-type zinc finger 2)
- HDGF (heparin binding growth factor)
- MAPK1 (mitogen-activated protein kinase 1)
- PFDN5 (prefoldin subunit 5)
- PPP2R5C (protein phosphatase 2 regulatory subunit B'gamma)
- AHSA1 (activator of HSP90 ATPase activity 1)
- FKBP3 (FKBP prolyl isomerase 3)
- CNOT2 (CCR4-NOT transcription complex subunit 2)
- PPM1G (protein phosphatase, Mg2+/Mn2+ dependent 1G)
- STRN4 (striatin 4)
- SRP19 (signal recognition particle 19)
- RAB28 (RAB28, member RAS oncogene family)
- EIF2S2 (eukaryotic translation initiation factor 2 subunit beta)
- EIF5 (eukaryotic translation initiation factor 5)
- AP1B1 (adaptor related protein complex 1 subunit beta 1)
- EIF2S1 (eukaryotic translation initiation factor 2 subunit alpha)
- LOC101928572 (uncharacterized LOC101928572)
- EIF2S3 (eukaryotic translation initiation factor 2 subunit gamma)
- EML6 (EMAP like 6)
- EIF3A (eukaryotic translation initiation factor 3 subunit A)
- DNAJC17 (DnaJ heat shock protein family (Hsp40) member C17)
- CLASP1 (cytoplasmic linker associated protein 1)
- ORC1 (origin recognition complex subunit 1)
- DRG1 (developmentally regulated GTP binding protein 1)
- CNOT1 (CCR4-NOT transcription complex subunit 1)
- SLX9 (SLX9 ribosome biogenesis factor)
- RANBP3 (RAN binding protein 3)
- TAOK3 (TAO kinase 3)
- CDKN2AIP (CDKN2A interacting protein)
- GLRX3 (glutaredoxin 3)
- RPS17 (ribosomal protein S17)
- TRC-GCA13-1 (tRNA-Cys (anticodon GCA) 13-1)
- GTF2F1 (general transcription factor IIF subunit 1)
- GIGYF2 (GRB10 interacting GYF protein 2)
- UBE2O (ubiquitin conjugating enzyme E2 O)
- ANP32B (acidic nuclear phosphoprotein 32 family member B)
- EIF2B4 (eukaryotic translation initiation factor 2B subunit delta)
- ARF6 (ARF GTPase 6)
- GFAP (glial fibrillary acidic protein)
- NACC1 (nucleus accumbens associated 1)
- NUP50 (nucleoporin 50)
- API5 (apoptosis inhibitor 5)
- PPWD1 (peptidylprolyl isomerase domain and WD repeat containing 1)
- PMVK (phosphomevalonate kinase)
- SERBP1 (SERPINE1 mRNA binding protein 1)
- FARSB (phenylalanyl-tRNA synthetase subunit beta)
- HNRNPF (heterogeneous nuclear ribonucleoprotein F)
- HERC2 (HECT and RLD domain containing E3 ubiquitin protein ligase 2)
- ACBD3 (acyl-CoA binding domain containing 3)
- PA2G4 (proliferation-associated 2G4)
